# G-protein coupled neurotransmitter receptor activity (GO:0099528)

Organism: Danio rerio
Source: FishEnrichr library GO Molecular Function 2018
Set type: genes annotated to a Gene Ontology molecular function

Genes (10):
- chrm1a (cholinergic receptor, muscarinic 1a)
- chrm1b (cholinergic receptor, muscarinic 1b)
- chrm2a (cholinergic receptor, muscarinic 2a)
- chrm2b (cholinergic receptor, muscarinic 2b)
- chrm3a (cholinergic receptor, muscarinic 3a)
- chrm3b (cholinergic receptor, muscarinic 3b)
- chrm4a (cholinergic receptor, muscarinic 4a)
- chrm5a (cholinergic receptor, muscarinic 5a)
- chrm5b (cholinergic receptor, muscarinic 5b)
- si:ch73-151m17
